Set: MP_DECREASED_FOLLICULAR_B_CELL_NUMBER
Species: Mus musculus
Database: MSigDB 2026.2.Mm, Mammalian Phenotype Ontology
Description: reduced number of resting mature B cells with distinct phenotypic characteristics (CD23-positive, CD21-positive) found typically in the B cell follicle region of the spleen and lymph nodes
Exact source: MP:0008174

Members (53):
- Adgrg3 (adhesion G protein-coupled receptor G3)
- Aicda (activation-induced cytidine deaminase)
- Aire (autoimmune regulator)
- Apoe (apolipoprotein E)
- Arhgap17 (Rho GTPase activating protein 17)
- Arhgef1 (Rho guanine nucleotide exchange factor 1)
- Atp11c (ATPase, class VI, type 11C)
- Bach2 (BTB and CNC homology, basic leucine zipper transcription factor 2)
- Bcl10 (B cell leukemia/lymphoma 10)
- Bcl3 (B cell leukemia/lymphoma 3)
- Birc3 (baculoviral IAP repeat-containing 3)
- Blnk (B cell linker)
- Bmal1 (basic helix-loop-helix ARNT like 1)
- Btk (Bruton agammaglobulinemia tyrosine kinase)
- Card11 (caspase recruitment domain family, member 11)
- Cd5 (CD5 antigen)
- Cd72 (CD72 antigen)
- Cr2 (complement receptor 2)
- Dock10 (dedicator of cytokinesis 10)
- Duoxa2 (dual oxidase maturation factor 2)
- Fli1 (Fli1 proto-oncogene, ETS transcription factor)
- Ighm (immunoglobulin heavy constant mu)
- Irf8 (interferon regulatory factor 8)
- Kdelr1 (KDEL (Lys-Asp-Glu-Leu) endoplasmic reticulum protein retention receptor 1)
- Klhl6 (kelch-like 6)
- Lyn (Lyn proto-oncogene, Src family tyrosine kinase)
- Map3k14 (mitogen-activated protein kinase kinase kinase 14)
- Micu1 (mitochondrial calcium uptake 1)
- Mtor (mechanistic target of rapamycin kinase)
- Nfkb2 (nuclear factor of kappa light polypeptide gene enhancer in B cells 2, p49/p100)
- Nfkbia (nuclear factor of kappa light polypeptide gene enhancer in B cells inhibitor, alpha)
- Paxx (non-homologous end joining factor)
- Pdia6 (protein disulfide isomerase associated 6)
- Pepd (peptidase D)
- Pgm3 (phosphoglucomutase 3)
- Pik3ap1 (phosphoinositide-3-kinase adaptor protein 1)
- Pik3cd (phosphatidylinositol-4,5-bisphosphate 3-kinase catalytic subunit delta)
- Plcg2 (phospholipase C, gamma 2)
- Ptpn2 (protein tyrosine phosphatase, non-receptor type 2)
- Ptpn22 (protein tyrosine phosphatase, non-receptor type 22 (lymphoid))
- Ptprc (protein tyrosine phosphatase receptor type C)
- Rras2 (RAS oncogene related 2)
- Sfn (stratifin)
- Siglec1 (sialic acid binding Ig-like lectin 1, sialoadhesin)
- Son (Son DNA binding protein)
- Spns2 (SPNS lysolipid transporter 2, sphingosine-1-phosphate)
- Sppl2a (signal peptide peptidase like 2A)
- Tle4 (transducin-like enhancer of split 4)
- Tlr7 (toll-like receptor 7)
- Tlr8 (toll-like receptor 8)
- Tnfsf13b (tumor necrosis factor (ligand) superfamily, member 13b)
- Wipf1 (WAS/WASL interacting protein family, member 1)
- Zbtb1 (zinc finger and BTB domain containing 1)
